intracellular protein transport (GO:0006886)
Caenorhabditis elegans, WormEnrichr library GO Biological Process AutoRIF Predicted zscore

Set type: genes predicted for the term from their co-expression with genes already linked to it

Genes (200):
abts-3, adm-2, aex-3, arcp-1, atgp-1, B0198.3, bam-2, bug-1, C29H12.6, C34F6.10, camt-1, ccb-1, cdka-1, cest-19, cest-26, che-12, che-3, ckk-1, ckr-2, clp-4, cpna-5, daf-19, daf-4, daf-5, dep-1,
dgk-1, dgk-5, DH11.5, dip-2, dmsr-8, dnbp-1, dop-5, dyn-1, egl-10, egl-19, egl-2, egl-8, exc-5, exc-7, F10E7.9, F20D6.8, F21C10.3, F25F8.1, F26F12.3, F28C1.3, F28E10.1, F32B5.7, F33G12.6, F53C3.5, fbxl-1,
fmil-1, frm-3, frm-7, frm-8, gbb-1, gfrl-1, gid-2, glc-3, gpa-7, gpcp-1, grk-1, H10E21.5, hda-4, hif-1, hlh-30, ida-1, ikb-1, ilcr-1, ipla-2, ist-1, jac-1, jip-1, jnk-1, jph-1, K02A6.3,
K05F1.6, K09F5.6, kin-29, klc-2, klp-4, kpc-1, lgc-39, lin-14, lin-17, lin-2, lin-59, lst-6, M02E1.1, M03C11.1, madd-2, magi-1, mapk-15, marc-5, max-1, mef-2, mfsd-6, mgl-3, mig-38, mig-39, miz-1,
mnk-1, mpz-1, nca-2, ndrr-2, nhl-3, nhr-1, nhr-138, nhr-20, nhr-4, nhr-40, nhr-6, nhr-88, nhx-4, nlr-1, nrx-1, olrn-1, pac-1, pde-1, pde-3, pde-4, pdfr-1, pef-1, pitp-1, pkc-1, plc-1,
plx-2, pry-1, ptl-1, ptp-1, ptp-3, qui-1, R04E5.8, R05G6.10, rbc-1, rbf-1, rgs-6, rig-1, rig-3, rpi-2, rpm-1, sad-1, seb-3, shn-1, sipa-1, slo-1, sma-9, snx-27, spc-1, sup-37, syd-1,
syg-1, syx-2, T04C9.1, T12A7.2, T13H5.1, T28B11.1, T28D6.4, tax-6, tbc-8, toca-1, toe-4, tol-1, tom-1, tpa-1, tps-1, trk-1, twk-2, unc-10, unc-103, unc-108, unc-13, unc-14, unc-16, unc-18, unc-2,
unc-26, unc-36, unc-41, unc-44, unc-51, unc-53, unc-70, unc-73, unc-79, unc-80, unc-9, unc-94, vhp-1, W03G11.4, wdfy-3, Y39G10AR.11, Y43F8C.3, Y54G2A.26, Y64G10A.7, zag-1, ZC443.3, zfh-2, zfp-1, ZK287.1, zoo-1
